Set: MSH2-OT1
Species: Homo sapiens
Database: Enrichr library lncHUB lncRNA Co-Expression
Set type: genes whose expression correlates most with the named gene across public RNA-seq samples
Resource: https://amp.pharm.mssm.edu/lnchub/

Genes (100):
ACVR2B, ADD2, ADGRL1, AKAP8L, ANKLE1, ANKRD36B, ATXN3, BICD1, BRD4, BTBD18, C2orf42, CACNA1B, CASTOR2, CELF6, CRTC1, DNMT3A, EPM2AIP1, FAM171A2, FAM186B, FAM90A1, GPR27, GRIK5, IRAK1BP1, KCNK12, KLHL14,
KMT2D, L3MBTL1, LDB1, LRIG2, MAT2A, MAU2, MDN1, MEIS1, MLLT10, MSH6, MYCN, PBX2, PHC1, PLEKHM3, QRICH1, RAD52, RBM14, RESF1, RFX1, RNF44, RSKR, SETD1B, SOX12, SUPT7L, SYNGAP1,
TAS2R5, TET1, TNRC6B, VN1R1, WT1, YIPF4, ZBTB39, ZBTB46, ZFHX2, ZFP82, ZIK1, ZKSCAN8, ZMYM3, ZNF100, ZNF141, ZNF142, ZNF208, ZNF257, ZNF382, ZNF384, ZNF439, ZNF445, ZNF454, ZNF490, ZNF492,
ZNF493, ZNF496, ZNF506, ZNF512, ZNF529, ZNF551, ZNF571, ZNF578, ZNF607, ZNF660, ZNF667, ZNF676, ZNF709, ZNF730, ZNF736, ZNF738, ZNF791, ZNF793, ZNF8, ZNF829, ZNF85, ZNF850, ZNF93, ZNF98, ZRANB3
